# collagen type XX trimer

Organism: Bos taurus
Source: Gene Ontology annotations
Aspect: cellular component
Evidence codes: IEA electronic annotation

A collagen homotrimer of alpha1(XX) chains.

Genes annotated directly (1):
- COL20A1 (collagen type XX alpha 1 chain): part of, IEA

Identifier: GO:1990319
Parent terms: is a FACIT collagen trimer
